Disease: Zimmermann-Laband syndrome 2
Species: Homo sapiens
Database: GenCC gene-disease validity submissions
Identifier: MONDO:0014646

Genes (1):
- ATP6V1B2 (ATPase H+ transporting V1 subunit B2): strong (autosomal dominant, G2P) PMID:25915598
